GO term: response to blue light
Species: Bos taurus
Database: Gene Ontology annotations
Description: Any process that results in a change in state or activity of a cell or an organism (in terms of movement, secretion, enzyme production, gene expression, etc.) as a result of a blue light stimulus. Blue light is electromagnetic radiation with a wavelength of between 440 and 500nm.
Identifier: GO:0009637
Synonyms: blue light response; blue-light response; response to blue light stimulus
Parent terms: is a response to light stimulus
Aspect: biological process
Evidence codes: IEA electronic annotation; ISS sequence or structural similarity

Genes annotated directly (3):
- TYR (tyrosinase): involved in, IEA; ISS
- DCT (dopachrome tautomerase): involved in, IEA; ISS
- CPT1B (carnitine palmitoyltransferase 1B): involved in, ISS
